# ovary cell line

Organism: Homo sapiens
Source: Harmonizome dataset TISSUES Text-mining Tissue Protein Expression Evidence Scores
Set type: tissue
Association: protein-tissue associations from automated text-mining of biomedical literature
Measurement: association by text-mining

Genes (1641):
DHFR ERBB2 TP53 APRT ADGRL1 AKT1 ERCC2 CASP3 ERCC1 PAGR1 EGFR ADCY2 BAX FN1 BCL2L1 PARP1 F2 TWNK HPRT1 INSR MGAT5 MMP2 IGHV3-30 ANXA5 TOP1
ABCB1 BIRC5 ONECUT3 ESR1 TSHR CDH1 INS PLAU PEX2 FURIN TNFSF10 BRCA1 KCNE1 DACH1 XIAP SLC35A1 CCND1 CASP9 CD44 IRS1 KCNQ2 CASP8 FSHR MMP9 XRCC1
FOLR1 SEBOX STAT3 SRC PIGL ABCG2 GLB1 SCARB1 KCNQ1 CD46 SDC2 FUT8 PTEN MUC1 HRAS PNOC ZNF77 CDKN1A DIRAS3 MTOR ERCC4 OPRM1 TF AKT2 ERBB3
JUN PLAT SLC16A14 LDLR TGFB1 PRKDC CD55 IGF1 PGAP2 JAK2 CD59 FOLR2 ALPL ALPG HIF1A ALPP TNF GNRHR TRPV1 RAD51 OPRL1 ADGRL3 GSTA4 ERVW-1 GSTA1
WFDC2 GSTA3 CDH2 GSTA2 NPFF COPE CCNB1 GNRH2 ESR2 ALB PLG CDK4 BCL2 VEGFA DPM1 DPH1 MCRIP2 CEP135 CDKN2A DPM2 EIF3A ZNF217 GHR TFRC ABCC3
RPS14 GP9 ADRB2 KCNQ4 EPCAM FOS ST6GAL1 HSPA4 PALS2 CDK1 NTM CDK2 KIF23 PEX12 CALM3 DNAH8 CALM2 KCNQ3 CALM1 CD36 SULF1 CAT AMBP VWF IL2
OSBP XRCC3 TERT SCARB2 MDM2 ITGB3 CNR1 CHRM3 ERBB4 CAV1 CLDN3 MUC16 DCK ODC1 FGF2 SELE MGMT LPAR2 GSTP1 ASNS B4GALT6 PEX5 PIK3CA TNFRSF14 CHRM2
KCNA5 COL18A1 THEMIS2 ERCC5 HBEGF PIP5KL1 ADORA3 ABCC1 LGALS7 PGAP1 EDNRA ZNF695 CDC42 KCNE2 CHIA OR2AG1 SSTR2 MLH1 GNRH1 FUT7 RPS6KB1 PTPA DRD3 FILIP1L PEX6
PIP5K1A SELPLG HDAC9 DYRK1B XRCC5 TARS2 MSLN TPO FUT6 IGF1R SELP OPCML ALG1 OSBPL2 LPA MADD TACR1 PCNA MYOM1 H2AX CSAG3 CSAG2 ADRB3 NPC1 ICAM1
PXN ERCC3 CLDN4 CHEK1 ETV4 PIP5K1B DNMT3B IGLV2-23 ATP11B MOGS PTGS2 PGR KLK10 PIP5K1C ATP7A KCNC1 PROM1 SLC38A9 SLC31A1 NOL3 HSP90B1 L1CAM ITGA2B GPR150 P4HB
AIFM2 MARS1 GPR87 PLEK RAC1 RBM17 MBTPS1 FUT3 CD4 XPA PIGV ABCD3 DNAJC15 EPO TACR2 BRCA2 CFTR BIRC2 M6PR TIMP2 RAC3 PSMC6 NR3C1 KRAS CHPF
DPM3 SERPINC1 GADD45A SLC2A1 SPTLC1 ENGASE FASLG DNTT ZHX2 CEACAM6 ITGA2 TRPA1 PLA2G1B HSP90AA1 MAPK3 LARS1 PGRMC1 COG1 F8 SKP2 FUT5 ADAM10 ILK AMHR2 DECR1
WWOX CASD1 HIRIP3 MYC KCNH2 GART RAB22A ABCC2 APP NECTIN1 FANCF DDIT3 GPR68 EPHA2 SLC46A1 RNASET2 PRLR TSPO CYP1A1 F3 TACR3 GLUL DIABLO AKT3 CANX
LHCGR IL1B CERT1 MLNR SCTR CERK EDN1 CCR5 HMGA2 PTPN3 TYMS PILRA CD80 ACTG1 LOX IP6K2 SSTR1 CXADR IL1A PTGS1 PTK2 C4B NBPF10 ADK CD86
CXCL8 PTPN11 ANPEP PLD2 GRN MCHR1 OSGIN2 SMPD1 PLEKHB2 VIPR1 CTSB CD58 DRD2 BSG IL6 AR TTYH3 CDKN1B NPFFR2 WNT5A PEX14 CCKAR BCL2L2 DHFR2 H3-7
IFNB1 CD9 SLC10A1 DPAGT1 B4GALT1 H3-3B H3-3A SAT1 MCHR2 NLE1 FPGS PIK3C2B TGIF2 TOP3A EIF2AK3 GLA ITGB3BP GNAQ SCN5A CTSD CANT1 KCNE3 FGF1 GNA15 EIF5A
MIR22 CHRM5 HOOK2 ACTR5 MC5R EEF2 SOD2 NISCH APOA1 GRM1 GNA11 PRR15L NTSR1 COASY SLC6A1 ADRA2C TIMP1 QNG1 AVEN PRTFDC1 ADCYAP1 PGAP3 TAC1 NRAS IFNA1
B4GALNT1 BCL2L11 ERICH1 HOXA4 TRGV11 AURKA PCDHB3 PRICKLE4 C3orf38 RCC1 CARD17P ACTB HSPA8 FUT2 ADRA1B SLCO1B3 SST NFKBIA CEACAM1 HAT1 CCKBR TACSTD2 FBLN1 RUVBL1 ZNF654
XBP1 CSN1S1 HS3ST1 CREB1 GMDS MGAT4C IARS1 ZEB1 ARHGAP18 MTHFD2L GRM2 VAMP3 ITGB6 SLC20A2 KNG1 PIGO SCN4A SH2B2 ECE1 MMUT EEA1 MAN2A1 SPTLC2 PTPN1 NOTCH1
OGFR PGBD5 RBL2 HEXB LGALS3 BECN1 KCNMA1 LTBP1 HPSE DGCR8 STARD13 CETN2 PTGER3 FGL2 ITGB8 GPR174 CXCL12 HPN ANTXR1 NPY ENPP2 NDST2 ECE2 PTPN12 KAT5
CD24 CIB1 TGFBR2 MAPT RASSF1 IDUA SMAD2 PIK3C2G LAMP1 DHDH MGAT1 GPC3 ASB6 NQO1 TXN CBL POR HTR1A GCGR EPOR TLR4 PRKAR2B NPVF TUBA1A ADORA1
CCK DAB2 DESI2 ST3GAL3 PTDSS2 PLA2G4A UTS2 SLC35C1 DHPS TICAM2 BLTP1 ITGB7 SERPINE1 XPC SPA17 ITGAV F9 HDAC4 PTDSS1 SLC5A5 PEX1 KCNK9 TARS1 RGS2 PRRX2
QRFPR CDSN GSR ITGA4 ARRB1 GM2A CILK1 SLCO1B1 MRTO4 PRSS8 CDH5 GAPDH IP6K3 LPL DPP10 SLC22A5 ENTPD3 KLF6 CDC25A LGALS1 PIM3 ITGB4 MAP4 DPP4 MGAT3
ASPN COQ8B BRMS1 CD40 ADGRE2 KLK6 MAPK14 TMPRSS15 BRMS1L FUT9 LTB4R NUDT1 PEX13 TLN1 MC1R CSF2 PDCD4 NECTIN2 KCNH6 PCSK6 VCL EEF1A2 CCR1 VCAM1 EEF1A1P6
ATF7 DENND5A LPO HMGCR ST3GAL4 VGLL3 XRCC2 CTLA4 RCN3 RAC2 CASP4 TGOLN2 PTK7 TNFRSF1A APLNR RPS6 PPARG CTSL MT2A DICER1 CNTN5 GUSB CCT4 ATP13A5 EZR
ARMCX1 SLC35H1 ABCD1 MAP3K20 NOSIP ABCD4 BUB1B BIK NTS HOXA10 RBMS1 TXNL1 CDK6 H2AC8 H2AC4 MMP14 KLK14 MELTF GLI1 KDR PTPRD MSH2 HNRNPCL1 APAF1 TLR2
KCNE5 GLG1 CALR JAK1 SREBF2 UTP6 UNC93A OAZ1 RTKN2 SERPINA4 PTAFR SCG5 CEACAM5 GHRHR GPX4 MIR210 FERMT2 AGTR1 SMARCA5 MET SLC25A17 KCND3 PLK4 TRGV7 KCNJ5
DOCK1 NANOG SUSD4 MRPL38 MTA1 OLR1 DNMT1 CD14 AZU1 GPX1 RARS1 TRGV8 IL6R MIR21 SIGLEC9 OCIAD1 TFPI TCEA3 ACE IGF2R STAT5A GSK3B UTS2R ENTPD1 ITGB1BP1
LIG3 GYPC CPS1 CDC25C CDK10 LRP3 EIF5A2 ABCA1 ADRM1 FGFR1 THBS1 RBM3 ITGB2 PRL SORT1 PLAAT1 SPARC FCGR1A RPIA SPN MAN1A1 MAPK1 VASH2 MX1 DEFB129
E2F3 F7 HSPD1 PPP4R3A STC1 LGALS4 TGFB2 PIGW HTR1B CD48 PIWIL3 MMD GSTCD SUGCT OPRK1 FST GPX5 STAT1 FAM120C STC2 DDOST IGFBP2 AVPR1A TGIF2LY MN1
CDC7 CD34 TGFBI RRAS2 FADD PGRMC2 KCNA1 CTDSP2 GRB2 PODXL PCDHB10 TPM3 NACC1 SDC1 TCP10L2 ABCA8 ANXA3 EEF1A1 BIRC3 ATM NME1-NME2 PLAUR ABCA2 MAP3K11 FLT1
CCL3 ST6GALNAC1 SLPI MVP NME2 MC2R ARHGAP32 PIM2 XRCC4 GPR4 ARF1 IDO1 HSD11B1 SCAP EFNA1 ST14 PPP1R15A DPH5 MGA PSEN1 ACVR1C PLAGL1 CSF1R ST6GALNAC2 CRABP1
HDAC2 HNF1B ART3 ABHD4 TNFRSF10B GRAMD1B H2AC14 H2AC7 H2AC12 DNMT3A H2AJ KRT9 GOLPH3 PLXDC1 PIK3CG PRR15 SERPINA5 FUT4 MACROH2A2 GLDN SPINT1 PAK1 ATG12 PCNT ETFA
H2AC17 H2AB1 H2AB2 H2AZ2 SIGLEC7 KCNJ3 H2AC11 RBBP8 STMN3 TMEM97 BST1 CDK9 CAST GRP CD40LG CD28 TAT PRDX3 CYP1B1 S1PR4 KCNA2 DYRK1A HLA-A DENND2D CD47
ZP4 MAP3K21 ITGB1 POLI G6PD PCYT1A ADGRE5 YIPF5 AGMO MC3R AEN MRAP MAPK8 MSN PYY TRGV2 RB1 DDX18 VIP FBLL1 MCM8 FGFR2 CXCL1 UGCG SLC35B3
PAOX MDK FXYD5 CNTNAP3 APOB MPG PKN1 RASAL2 PTPN13 GPR63 ABCB6 RUFY1 MACROH2A1 PDGFB APBB1 CAMK2B SERPINB3 AREG IFIT2 HHAT KLK4 SLC7A13 CXCR2 RGS4 P2RY2
JAG2 FASN ICAM3 KMT2B XRCC6 NGF F2R DCTD ABCC6 E2F4 HLA-B TSSK3 U2SURP LCAT HCN4 DLX6 LGALS8 CWC15 IGFBP3 NAV1 LTA4H DAG1 ACKR1 KCNMB3 ENO1
A3GALT2 ROS1 MARK2 P2RY12 CCL5 NPTXR CXCR4 GAGE1 NOTCH3 PRDX5 NDC80 PIGM KIF2A TCP10L3 GPLD1 MMP10 SMAD4 SRSF1 DPH3 AKAP3 ARMCX2 GDF15 ATP7B DNM2 WT1-AS
CD79A FGG SIRPA PSENEN USF2 FYN ANK1 BACE1 RPS2 LDOC1 SFN FCGR2A KCNJ11 RRAS GCNT1 SLC7A5 MMP7 MBL2 PRKD3 ST3GAL1 IL2RA SSTR5 KLK1 ERV3-1 IFNW1
KIF2C ADCYAP1R1 LTBP3 SYK BCL10 PIK3CB SGSH SMUG1 UPRT THY1 EPHB4 SEMA4D SLCO4A1 PHB2 ARF6 RUNX3 CTSK MRAS NARS1 MS4A3 CYP2S1 CCL13 NRIP1 CASP7 RYR1
ADAM17 SLC2A9 PTK6 C1R PLN RAB5A EMSY NOTO EIF4EBP1 TCEAL7 PRKN ARHGAP1 GPER1 SHMT2 GHRH HBA1 DCN EIF4E ZP1 KCNH7 MIRLET7E RHOB LTBP2 ZDHHC2 ANKRD37
COG3 RGCC TAP1 MRPS15 ABCD2 PEX26 ITGA5 MSH6 CLDN7 BIRC6 OVCA2 BCL2L12 CUZD1 FGF6 E2F5 MFGE8 SRPK1 FANCD2 RHO PNKD HBA2 DLL1 PLXNA3 CR1 HS3ST5
CSK SLC2A14 ZNF253 PCDHA1 MGAM HK2 DNAJB11 RPL35 TCP10L GLP1R PKM RNASEH2A AKNA ADA PCCA ETS1 ADRA1A CDC42BPA FOXM1 ERCC6 SPHAR APOE E2F1 CSN2 IGF2
FBXW7 PIK3C3 HNF4A VAPA HGF NOTCH4 LRPAP1 OSBPL9 CD247 TMEM11 CUX2 PMS2 TG CEL CNMD KRT7 CETP HSP90AB1 PDZK1IP1 FGFRL1 GBGT1 TRPM8 SUCLG2 SCGB1D1 CRK
GAL3ST3 NQO2 CTSA GNPAT RAPGEF1 TTYH1 GRPR HRH2 BLMH PAXIP1 RPSA FDFT1 ZXDA ABCB11 CTSS COL21A1 MC4R IGKV3-20 FRRS1L TPT1 SREBF1 MAG THPO SORCS3 TUBB2A
CTSC CNTN2 KLK5 TENM1 GGT6 GDF5 SERPINF2 PGK1 RGS10 BTN3A1 RAB11A SRP14 ANOS1 FGFR3 ITGAM GGTLC1 MEG3 CBX3 FOLR3 CDH6 ANXA1 BTN3A3 GJA1 HNMT YBX1
SERPINB6 PRNP TIMP3 MICA IRS2 PAEP KCNJ2 CYP1A2 NEU2 RDX SLCO2B1 COLEC11 PLCG1 TSC22D3 PPIG CGGBP1 PSMB2 PEX7 ARHGAP19 INPP5K SLC31A2 GGT5 OGA DOK5 TNFRSF10A
ILDR1 CFLAR H2AC18 H2AC19 MLN MIR221 ZNF43 RGS5 ZP2 GGT7 SLC35A2 JAG1 PEG3 RARS2 SPPL2C RHAG CDC42BPB CDCA7 TWIST1 USP44 PADI4 CCL2 MARCO FOXQ1 ALDH3A2
ANGPT1 HRH1 PSD3 NOCT KLK9 CD151 JAK3 AKAP1 SOCS2 CSE1L GAGE12I UBE2Q1 ATP13A2 SLC22A6 PLAGL2 KCNJ9 SLC7A11 CLDN1 EIF2S1 VLDLR CFL1 ID1 RNASEL SELL B3GALT1
SERPINA1 MUC13 PPY MIR17 RBP1 TGIF2LX B3GNT7 KIF11 HECA ABCB4 RGS6 BCL9 GUCY1B1 RGS19 CHRDL2 B4GALNT3 SERPINB11 HSD11B2 FBN3 NUDT9 PELP1 RNPS1 ANXA4 RNF138 SMOX
HSD17B1P1 SNW1 HELZ DIXDC1 TNFRSF21 NLRP4 RAP1GAP PAPPA TMC6 SMARCD1 MLXIP CADM2 DPP8 SMAD3 PRB3 ROBO1 PDZD4 PLAAT3 DLC1 LTB4R2 CBARP HSD3B2 CRABP2 HAS3 SLC25A31
SPTSSA S100P SIK3 NFYA KRT18 STX8 NAGA HSD3B1 ABCC4 TYMP PNLIP NR2F2 MED1 HDAC1 GBA1 GGTLC2 CHST1 ROCK1P1 SELENBP1 TST POU6F1 SDHAF2 ALDH1L1 RAB35 ROCK1
PLD1 RUNX1T1 PCLAF ENY2 EHD2 TRPC6 CAND1 ADD1 ZFYVE9 BID HSD17B2 SLC25A20 AMER1 ANXA10 NEO1 PDGFD SPTSSB EHD1 UPP1 PTPN21 NINL GAGE12G BTN3A2 ABCB8 GEMIN6
COL16A1 MIR145 MAP1LC3B ESRRA PEA15 ABCC5 XPO1 TGFBR1 HSD17B6 GTF2H1 CENPW IMPDH2 HTR1D KLF8 PCSK7 SBK1 RARB SERPINB5 ABCB10 TMSB15A ESRRG FGF7 CAD GLUD1 MAPK4
PDE5A ANKRD17 CHKA GLUD2 DSTN SRSF10 XCL2 ADRA2A RNF123 HRH3 LSM14A ITGA8 GADD45GIP1 PANX2 BCAN INPP5J PRH2 PYGO2 ROBO2 FOXJ2 SEMA3B DPY30 GGNBP2 ADAM7 S100A6
ADAP1 HOXD9 PPCDC TLK2 HCK VASH1 TUBB HTRA1 NAMPT ADRA2B EIF2B5 TMPRSS3 ASAH2 IL32 PRH1 HIPK2 AIFM1 GNPTG APPL1 CHMP1A NGLY1 GRK1 IGFBP7 NMU ALCAM
RBBP5 RAMP3 TWIST2 MIR222 TSG101 PRB2 HOXA9 CHMP2B CYB5A GLIPR1 POLDIP3 ZNF675 KIF1C NR3C2 DLX5 FDX1 CMC2 BACH2 SSTR3 EPB41L3 RNF8 HAS2 KLF12 RASA1 CLEC11A
CYP19A1 GTF2F1 PISD SMAD6 MIR192 CLN3 TMPRSS4 RAMP1 RAB5C MAGEA3 IL4R CCT3 DKK4 GANAB ARF5 H4C3 H4C2 H4C1 H4C6 H4C5 H4C4 H4C12 H4C11 H4C9 H4C8
H4C15 H4C14 S1PR3 H4C13 H4C16 DACH2 RNF112 DES RDH16 HOXD11 SARS1 ARHGDIB ARRB2 DAP EZH2 MCL1 FBXO17 ATP2C1 ATP11A ASIC1 TOP2B CHFR DKK2 SMCO4 PARP2
ADRB1 FBH1 GXYLT2 HCCAT5 GNAZ MIR1273D KITLG INSIG1 HTR1F SORCS2 GCH1 OR8B3 GXYLT1 OBP2A XXYLT1 KRT5 NMUR1 ESRRB FOSL1 UGT8 CREBBP GGCX ERF UBR5 YBX2
SMARCA4 PPP1R8 NMB SGK1 GREM1 SLC26A8 GBE1 MUC4 DNAJA1 DENR TAFAZZIN ADCY6 RAB25 SLC27A2 YAP1 CCNB3 ELOVL6 EPHA3 POU1F1 ATP2B2 MGAT2 PEX16 PEX5L DSC2 YJU2B
FBN1 GAPDHS LIG4 LRRC38 ELF3 CKAP5 IMMT CHN2 SOX2 MAL PDS5B OPA3 AIRE ST8SIA6 PDE3A MAN1B1 DPP9 SSTR4 IMPDH1 EIF1AD PPM1A PRMT7 SLC24A1 ITPR1 PLCB1
NCSTN GPR176 WEE1 NR5A1 MX2 MAPRE2 SPRYD3 MAP2 PDE4A ST8SIA1 B3GALT4 BNIP3L ID3 NMBR CYP11A1 CES1 ZNF165 PRPS1L1 ETS2 DGKG HAS1 NLGN1 ABCF2 OCLN TFDP3
MACROD1 GRK4 KLRC3 HRH4 KCNA10 DNM1L GTF3C1 SLC18A2 FPR2 UCA1 MRTFA MYO19 APC2 IGFBP6 HOXC5 KCNE4 ARAF GSTK1 RGS17 REV3L MPDU1 DRD4 CYP2J2 GP2 PTPRM
COLEC12 MED19 PLB1 COL17A1 HCCS KCNN3 CDK5RAP1 STRBP DHRS7 PDCD6IP CYP27A1 PDCL3 NCEH1 HMG20A MAEL DAXX SULT4A1 LIPG PARP3 CASP10 ABHD10 FMNL1 SYNE1 ADHFE1 TRIP6
LAMTOR5 P2RY11 PPAN-P2RY11 RSF1 SMN1 MTX2 FLNC STAR LMTK1 GNB5 RXFP3 LASP1 DSC3 GADD45B FLRT3 WAS
